Gene list: PPM1D
Species: Homo sapiens
Database: Harmonizome dataset DEPOD Substrates of Phosphatases
Description: protein phosphatase, Mg2+/Mn2+ dependent, 1D. The protein encoded by this gene is a member of the PP2C family of Ser/Thr protein phosphatases. PP2C family members are known to be negative regulators of cell stress response pathways. The expression of this gene is induced in a p53-dependent manner in response to various environmental stresses. While being induced by tumor suppressor protein TP53/p53, this phosphatase negatively regulates the activity of p38 MAP kinase, MAPK/p38, through which it reduces the phosphorylation of p53, and in turn suppresses p53-mediated transcription and apoptosis. This phosphatase thus mediates a feedback regulation of p38-p53 signaling that contributes to growth inhibition and the suppression of stress induced apoptosis. This gene is located in a chromosomal region known to be amplified in breast cancer. The amplification of this gene has been detected in both breast cancer cell line and primary breast tumors, which suggests a role of this gene in cancer development. [provided by RefSeq, Jul 2008] (NCBI Entrez Gene Database, 8493)
Link: http://www.koehn.embl.de/depod/showp.php?gene=PPM1D
Set type: phosphatase
Association: substrate-phosphatase associations from curation of literature and protein informatics databases
Measurement: association by data aggregation

Genes (9):
- ATM (ATM serine/threonine kinase)
- CHEK1 (checkpoint kinase 1)
- CHEK2 (checkpoint kinase 2)
- H2AX (H2A.X variant histone)
- MAPK14 (mitogen-activated protein kinase 14)
- MDM2 (MDM2 proto-oncogene)
- RPS6KA3 (ribosomal protein S6 kinase A3)
- TP53 (tumor protein p53)
- UNG (uracil DNA glycosylase)
